# GOBP_INTERCELLULAR_TRANSPORT

Organism: Mus musculus
Source: MSigDB 2026.2.Mm, GO biological process

intercellular transport

Members (20):
Gjb2, Map3k8, Vti1a, Ankrd27, Arc, Slc30a6, Gjb4, Hspa9, Peg10, Xpot, Ephb2, Kif16b, Slco2b1, Slc30a2, Gja8, Gja3, Gjb6, Mip, Nup160, Ap3d1

Exact source: GO:0010496
